GO term: cyclin/CDK positive transcription elongation factor complex
Species: Mus musculus
Database: Gene Ontology annotations
Description: A transcription elongation factor complex that facilitates the transition from abortive to productive elongation by phosphorylating the CTD domain of the large subunit of DNA-directed RNA polymerase II, holoenzyme. Contains a cyclin and a cyclin-dependent protein kinase catalytic subunit.
Identifier: GO:0008024
Parent terms: is a transcription elongation factor complex; is a nuclear cyclin-dependent protein kinase holoenzyme complex; is a carboxy-terminal domain protein kinase complex
Child terms with annotated genes: P-TEFb complex (2)
Aspect: cellular component
Evidence codes: IBA biological aspect of ancestor; IDA direct assay; IEA electronic annotation; ISO sequence orthology; ISS sequence or structural similarity; TAS traceable author statement

Genes annotated directly (6):
- Snw1 (SNW domain containing 1): colocalizes with, ISS; ISO
- Brd4 (bromodomain containing 4): part of, IDA PMID:23752591
- Ccnt2 (cyclin T2): part of, ISS; IBA; IEA; ISO
- Cdk9 (cyclin dependent kinase 9): part of, TAS PMID:20570862; IDA PMID:23752591; ISS; IEA; 1 more
- Ccnt1 (cyclin T1): part of, TAS PMID:20570862; ISS; IBA; IEA; 1 more
- Rb1 (RB transcriptional corepressor 1): colocalizes with, ISS; IEA; ISO

Genes annotated directly: part of, IBA (4):
Ccnk Cdk12 Cdk13 Tex24
